Organism: Gallus gallus
Source: Gene Ontology annotations
Aspect: biological process
Evidence codes: IEA electronic annotation

Genes annotated directly (1):
- ALDH2 (aldehyde dehydrogenase 2 family member): involved in, IEA

GO term: nitroglycerin metabolic process
The chemical reactions and pathways involving nitroglycerin, a well-known nitrate ester and an important component of dynamite and other propellants. Toxic to algae, invertebrate, and vertebrates.
Identifier: GO:0018937
Synonyms: NG metabolic process; NG metabolism; nitroglycerin metabolism
Parent terms: is a xenobiotic metabolic process
